Set: PMC10172170-CNR2-6-e1808-s001.docx-0-Up-regulated Genes In HNSC Top10
Species: Homo sapiens
Database: Enrichr library Rummagene signatures
Study: PMC10172170
Set type: gene sets mined from supplementary tables of open-access papers
Resource: https://rummagene.com/

Labelled up (13):
- AGFG2 (ArfGAP with FG repeats 2)
- CA9 (carbonic anhydrase 9)
- CAB39L (calcium binding protein 39 like)
- CCL28 (C-C motif chemokine ligand 28)
- COL10A1 (collagen type X alpha 1 chain)
- EMP1 (epithelial membrane protein 1)
- GPD1L (glycerol-3-phosphate dehydrogenase 1 like)
- GPRIN1 (G protein regulated inducer of neurite outgrowth 1)
- HOXC6 (homeobox C6)
- IL11 (interleukin 11)
- MMP11 (matrix metallopeptidase 11)
- NOSTRIN (nitric oxide synthase trafficking)
- NUCB2 (nucleobindin 2)
